Relations of Saccharomyces cerevisiae NAB2 in curated interaction databases, through Pathway Commons

NAB2 interacts with AAC1 (BioGRID) [PMID 19840948]; ABP1 (BioGRID) [PMID 19840948]; ACO1 (BioGRID) [PMID 19840948]; ACP1 (BioGRID) [PMID 19840948]; ADH1 (BioGRID) [PMID 19840948]; ADH3 (BioGRID) [PMID 19840948]; ADH5 (BioGRID) [PMID 19840948]; ADH6 (BioGRID) [PMID 19840948]; ADH7 (BioGRID) [PMID 19840948]; ADI1 (BioGRID) [PMID 19840948]; AGC1 (BioGRID) [PMID 19840948]; ALG12 (BioGRID) [PMID 19840948]; ALG13 (BioGRID) [PMID 19840948]; ALG14 (BioGRID) [PMID 19840948]; ALG9 (BioGRID) [PMID 19840948]; AMD2 (BioGRID) [PMID 19840948]; APC2 (BioGRID) [PMID 19840948]; ARD1 (BioGRID) [PMID 19840948]; ARF1 (BioGRID) [PMID 19840948]; ARF2 (BioGRID) [PMID 19840948]; ARF3 (BioGRID) [PMID 19840948]; ARG1 (BioGRID) [PMID 19840948]; ARL1 (BioGRID) [PMID 19840948]; ARL3 (BioGRID) [PMID 19840948]; ARP1 (BioGRID) [PMID 19840948].
NAB2 interacts with ARR1 (BioGRID) [PMID 19840948]; ATG12 (BioGRID) [PMID 19840948]; ATG13 (BioGRID) [PMID 19840948]; ATG14 (BioGRID) [PMID 19840948]; ATG3 (BioGRID) [PMID 19840948]; ATG5 (BioGRID) [PMID 19840948]; ATP5 (BioGRID) [PMID 19840948]; BAT2 (BioGRID) [PMID 19840948]; BDH1 (BioGRID) [PMID 19840948]; BDH2 (BioGRID) [PMID 19840948]; BMS1 (BioGRID) [PMID 19840948]; BRF1 (BioGRID) [PMID 19840948, 26220998]; BTS1 (BioGRID) [PMID 19840948]; BUB1 (BioGRID) [PMID 19840948]; CAP1 (BioGRID) [PMID 19840948]; CAP2 (BioGRID) [PMID 19840948]; CBP2 (BioGRID) [PMID 19840948]; CBR1 (BioGRID) [PMID 19840948]; CCL1 (BioGRID) [PMID 19840948]; CCM1 (BioGRID) [PMID 19840948]; CCR4 (BioGRID) [PMID 19840948, 21464899]; CCT4 (BioGRID) [PMID 19840948]; CCT7 (BioGRID) [PMID 19840948]; CDC10 (BioGRID) [PMID 19840948]; CDC21 (BioGRID) [PMID 19840948].
NAB2 interacts with CDC23 (BioGRID) [PMID 19840948]; CDC25 (BioGRID) [PMID 19840948]; CDC37 (BioGRID) [PMID 19840948]; CDC73 (BioGRID) [PMID 19840948]; CDH1 (BioGRID) [PMID 19840948]; CFD1 (BioGRID) [PMID 19840948]; CHL1 (BioGRID) [PMID 19840948]; CHS1 (BioGRID) [PMID 19840948]; CIR1 (BioGRID) [PMID 19840948]; CLG1 (BioGRID) [PMID 19840948]; CLN2 (BioGRID) [PMID 19840948]; CMC1 (BioGRID) [PMID 19840948]; CMC2 (BioGRID) [PMID 19840948]; CMC4 (BioGRID) [PMID 19840948]; CMD1 (BioGRID) [PMID 19840948]; COA1 (BioGRID) [PMID 19840948]; COA3 (BioGRID) [PMID 19840948]; COA4 (BioGRID) [PMID 19840948]; COG6 (BioGRID) [PMID 19840948]; COG7 (BioGRID) [PMID 19840948]; COQ4 (BioGRID) [PMID 19840948]; COQ5 (BioGRID) [PMID 19840948]; COX14 (BioGRID) [PMID 19840948]; COX15 (BioGRID) [PMID 19840948]; COX16 (BioGRID) [PMID 19840948].
NAB2 interacts with COX17 (BioGRID) [PMID 19840948]; COX18 (BioGRID) [PMID 19840948]; COX4 (BioGRID) [PMID 19840948]; COX5A (BioGRID) [PMID 19840948]; COX5B (BioGRID) [PMID 19840948]; COX8 (BioGRID) [PMID 19840948]; CPA1 (BioGRID) [PMID 19840948]; CPD1 (BioGRID) [PMID 19840948]; CSF1 (BioGRID) [PMID 19840948]; CST6 (BioGRID) [PMID 19840948]; CTR9 (BioGRID) [PMID 19840948]; CWC15 (BioGRID) [PMID 19840948]; CWC27 (BioGRID) [PMID 19840948]; CWH43 (BioGRID) [PMID 19840948]; CYC1 (BioGRID) [PMID 19840948]; DAD1 (BioGRID) [PMID 19840948]; DCP1 (BioGRID) [PMID 19840948]; DCP2 (BioGRID) [PMID 19840948]; DDR2 (BioGRID) [PMID 19840948]; DEF1 (BioGRID) [PMID 19840948]; DET1 (BioGRID) [PMID 19840948]; DIA1 (BioGRID) [PMID 19840948]; DMC1 (BioGRID) [PMID 19840948]; DNA2 (BioGRID) [PMID 19840948]; DNM1 (BioGRID) [PMID 19840948].
NAB2 interacts with DPH5 (BioGRID) [PMID 19840948]; DSN1 (BioGRID) [PMID 21107429]; DTD1 (BioGRID) [PMID 19840948]; EAF1 (BioGRID) [PMID 19840948]; EBS1 (BioGRID) [PMID 19840948]; ECI1 (BioGRID) [PMID 19840948]; ELF1 (BioGRID) [PMID 19840948]; ELP4 (BioGRID) [PMID 19840948]; EMC1 (BioGRID) [PMID 19840948]; EMC3 (BioGRID) [PMID 19840948]; EMC4 (BioGRID) [PMID 19840948]; EMC6 (BioGRID) [PMID 19840948]; ENO1 (BioGRID) [PMID 19840948]; ENO2 (BioGRID) [PMID 19840948]; ENT2 (IntAct/BioGRID) [PMID 18719252]; ERG28 (BioGRID) [PMID 19840948]; ERI1 (BioGRID) [PMID 19840948]; ESS1 (BioGRID) [PMID 19840948]; FCF1 (BioGRID) [PMID 19840948]; FCP1 (BioGRID) [PMID 19840948]; FIG4 (BioGRID) [PMID 19840948]; FMC1 (BioGRID) [PMID 19840948]; FPR1 (BioGRID) [PMID 19840948]; FPR2 (BioGRID) [PMID 19840948]; FPR3 (BioGRID) [PMID 19840948].
NAB2 interacts with GAB1 (BioGRID) [PMID 19840948]; GAD1 (BioGRID) [PMID 19840948]; GCN1 (BioGRID) [PMID 19840948]; GDE1 (BioGRID) [PMID 19840948]; GDI1 (BioGRID) [PMID 19840948]; GID8 (BioGRID) [PMID 19840948]; GLE1 (IntAct) [PMID 15208322]; GLG1 (BioGRID) [PMID 19840948]; GLO1 (BioGRID) [PMID 19840948]; GON7 (BioGRID) [PMID 19840948]; GOT1 (BioGRID) [PMID 19840948]; GPD1 (BioGRID) [PMID 19840948]; GPR1 (BioGRID) [PMID 19840948]; GPX1 (BioGRID) [PMID 19840948]; GPX2 (BioGRID) [PMID 19840948]; GSH1 (BioGRID) [PMID 19840948]; GUP1 (BioGRID) [PMID 19840948]; HAP2 (BioGRID) [PMID 19840948]; HMG2 (BioGRID) [PMID 19840948]; HMX1 (BioGRID) [PMID 19840948]; HPF1 (BioGRID) [PMID 19840948]; HRP1 (IntAct/BioGRID) [PMID 10688190, 11283351, 15894541, 18532879, 18719252, 19840948]; IBA57 (BioGRID) [PMID 19840948]; IDH2 (BioGRID) [PMID 19840948]; IDI1 (BioGRID) [PMID 19840948].
NAB2 interacts with IMD2 (BioGRID) [PMID 19840948]; IMD3 (BioGRID) [PMID 19840948]; IMD4 (BioGRID) [PMID 19840948]; IMP4 (BioGRID) [PMID 19840948]; INO80 (BioGRID) [PMID 19840948]; ISM1 (BioGRID) [PMID 19840948]; IST1 (BioGRID) [PMID 19840948]; KTI12 (BioGRID) [PMID 19840948]; LAG1 (BioGRID) [PMID 19840948]; LNP1 (BioGRID) [PMID 19840948]; LRP1 (BioGRID) [PMID 19840948]; LSM1 (BioGRID) [PMID 19840948]; LSM12 (BioGRID) [PMID 19840948]; LSM2 (BioGRID) [PMID 19840948]; LSM3 (BioGRID) [PMID 19840948]; LSM6 (BioGRID) [PMID 19840948]; LSM7 (BioGRID) [PMID 19840948]; LSM8 (BioGRID) [PMID 19840948]; LSP1 (BioGRID) [PMID 19840948]; MAF1 (BioGRID) [PMID 19840948]; MAK16 (BioGRID) [PMID 19840948]; MAS1 (BioGRID) [PMID 19840948]; MCM2 (BioGRID) [PMID 19840948]; MCM6 (BioGRID) [PMID 19840948]; MCM7 (BioGRID) [PMID 19840948].
NAB2 interacts with MDG1 (BioGRID) [PMID 19840948]; MDH1 (BioGRID) [PMID 19840948]; MDM1 (BioGRID) [PMID 19840948]; MDN1 (BioGRID) [PMID 19840948]; MDR1 (BioGRID) [PMID 19840948]; MED11 (BioGRID) [PMID 19840948]; MED4 (BioGRID) [PMID 19840948]; MED8 (BioGRID) [PMID 19840948]; MHF1 (BioGRID) [PMID 19840948]; MHF2 (BioGRID) [PMID 19840948]; MHP1 (BioGRID) [PMID 19840948]; MIC10 (BioGRID) [PMID 19840948]; MIC12 (BioGRID) [PMID 19840948]; MID2 (BioGRID) [PMID 19840948]; MKS1 (BioGRID) [PMID 19840948]; MLC1 (BioGRID) [PMID 19840948]; MNS1 (BioGRID) [PMID 19840948]; MON2 (BioGRID) [PMID 19840948]; MPC1 (BioGRID) [PMID 19840948]; MPC2 (BioGRID) [PMID 19840948]; MPD1 (BioGRID) [PMID 19840948]; MPD2 (BioGRID) [PMID 19840948]; MRM2 (BioGRID) [PMID 19840948]; MRP1 (BioGRID) [PMID 19840948]; MRPL1 (BioGRID) [PMID 19840948].
NAB2 interacts with MRPL10 (BioGRID) [PMID 19840948]; MRPL11 (BioGRID) [PMID 19840948]; MRPL13 (BioGRID) [PMID 19840948]; MRPL15 (BioGRID) [PMID 19840948]; MRPL16 (BioGRID) [PMID 19840948]; MRPL17 (BioGRID) [PMID 19840948]; MRPL19 (BioGRID) [PMID 19840948]; MRPL20 (BioGRID) [PMID 19840948]; MRPL22 (BioGRID) [PMID 19840948]; MRPL23 (BioGRID) [PMID 19840948]; MRPL24 (BioGRID) [PMID 19840948]; MRPL27 (BioGRID) [PMID 19840948]; MRPL28 (BioGRID) [PMID 19840948]; MRPL3 (BioGRID) [PMID 19840948]; MRPL32 (BioGRID) [PMID 19840948]; MRPL33 (BioGRID) [PMID 19840948]; MRPL36 (BioGRID) [PMID 19840948]; MRPL37 (BioGRID) [PMID 19840948]; MRPL39 (BioGRID) [PMID 19840948]; MRPL40 (BioGRID) [PMID 19840948]; MRPL44 (BioGRID) [PMID 19840948]; MRPL49 (BioGRID) [PMID 19840948]; MRPL50 (BioGRID) [PMID 19840948]; MRPL51 (BioGRID) [PMID 19840948]; MRPS12 (BioGRID) [PMID 19840948].
NAB2 interacts with MRPS16 (BioGRID) [PMID 19840948]; MRPS17 (BioGRID) [PMID 19840948]; MRPS28 (BioGRID) [PMID 19840948]; MRPS35 (BioGRID) [PMID 19840948]; MRPS5 (BioGRID) [PMID 19840948]; MRPS9 (BioGRID) [PMID 19840948]; MRT4 (BioGRID) [PMID 19840948]; MRX1 (BioGRID) [PMID 19840948]; MRX3 (BioGRID) [PMID 19840948]; MRX7 (BioGRID) [PMID 19840948]; MSH2 (BioGRID) [PMID 19840948]; MSH3 (BioGRID) [PMID 19840948]; MSH4 (BioGRID) [PMID 19840948]; MSH6 (BioGRID) [PMID 19840948]; MST1 (BioGRID) [PMID 19840948]; MTG1 (BioGRID) [PMID 19840948]; MTH1 (BioGRID) [PMID 19840948]; NAT2 (BioGRID) [PMID 19840948]; NAT5 (BioGRID) [PMID 19840948]; NCR1 (BioGRID) [PMID 19840948]; NET1 (BioGRID) [PMID 19840948]; NFU1 (BioGRID) [PMID 19840948]; NHP2 (BioGRID) [PMID 19840948]; NIP7 (BioGRID) [PMID 19840948]; NIT2 (BioGRID) [PMID 19840948].
NAB2 interacts with NMT1 (BioGRID) [PMID 19840948]; NOP10 (BioGRID) [PMID 19840948]; NOP14 (BioGRID) [PMID 19840948]; NOP9 (BioGRID) [PMID 19840948]; NRD1 (BioGRID) [PMID 22028667]; NRG2 (BioGRID) [PMID 19840948]; NSG2 (BioGRID) [PMID 19840948]; NUP133 (BioGRID) [PMID 20823268]; NUP188 (BioGRID) [PMID 19840948, 20823268]; NUP85 (BioGRID) [PMID 20823268]; OCA2 (BioGRID) [PMID 19840948]; ODC2 (BioGRID) [PMID 19840948]; OLA1 (BioGRID) [PMID 19840948]; OMA1 (BioGRID) [PMID 19840948]; ORC2 (BioGRID) [PMID 19840948]; ORC4 (BioGRID) [PMID 19840948]; ORC6 (BioGRID) [PMID 19840948]; OST4 (BioGRID) [PMID 19840948]; OXR1 (BioGRID) [PMID 19840948]; PAB1 (BioGRID) [PMID 19840948, 20823268, 22683267]; PAF1 (BioGRID) [PMID 19840948]; PAM16 (BioGRID) [PMID 19840948]; PAN2 (BioGRID) [PMID 19840948]; PAN3 (BioGRID) [PMID 19840948]; PCF11 (BioGRID) [PMID 19840948].
NAB2 interacts with PDB1 (BioGRID) [PMID 19840948]; PEF1 (BioGRID) [PMID 19840948]; PET100 (BioGRID) [PMID 19840948]; PET117 (BioGRID) [PMID 19840948]; PEX12 (BioGRID) [PMID 19840948]; PEX5 (BioGRID) [PMID 19840948]; PGK1 (BioGRID) [PMID 19840948]; PGM1 (BioGRID) [PMID 19840948]; PGM2 (BioGRID) [PMID 19840948]; PHB2 (BioGRID) [PMID 19840948]; PIF1 (BioGRID) [PMID 19840948]; PKP2 (BioGRID) [PMID 19840948]; PLB1 (BioGRID) [PMID 19840948]; PLC1 (BioGRID) [PMID 19840948]; PLP1 (BioGRID) [PMID 19840948]; PLP2 (BioGRID) [PMID 19840948]; POP2 (BioGRID) [PMID 21464899]; POP5 (BioGRID) [PMID 19840948]; PPA2 (BioGRID) [PMID 19840948]; PPT1 (BioGRID) [PMID 19840948]; PRC1 (BioGRID) [PMID 19840948]; PTK2 (BioGRID) [PMID 19840948]; PUS1 (BioGRID) [PMID 19840948]; PWP2 (BioGRID) [PMID 19840948]; RAD18 (BioGRID) [PMID 19840948].
NAB2 interacts with RAD2 (BioGRID) [PMID 19840948]; RAD52 (BioGRID) [PMID 19840948]; RAD9 (BioGRID) [PMID 19840948]; RAX2 (BioGRID) [PMID 19840948]; RBL2 (BioGRID) [PMID 19840948]; RCN2 (BioGRID) [PMID 19840948]; RER1 (BioGRID) [PMID 19840948]; REV1 (BioGRID) [PMID 19840948]; RFC1 (BioGRID) [PMID 19840948]; RFC2 (BioGRID) [PMID 19840948]; RGP1 (BioGRID) [PMID 19840948]; RIC1 (BioGRID) [PMID 19840948]; RMD1 (BioGRID) [PMID 19840948]; RNR2 (BioGRID) [PMID 19840948]; RNR4 (BioGRID) [PMID 19840948]; ROM1 (BioGRID) [PMID 19840948]; RPL23A (BioGRID) [PMID 19840948]; RPL27A (BioGRID) [PMID 19840948]; RPL28 (BioGRID) [PMID 19840948]; RPL29 (BioGRID) [PMID 19840948]; RPL3 (BioGRID) [PMID 19840948]; RPL30 (BioGRID) [PMID 19840948]; RPL32 (BioGRID) [PMID 19840948]; RPL35A (BioGRID) [PMID 19840948]; RPL36A (BioGRID) [PMID 19840948].
NAB2 interacts with RPL37A (BioGRID) [PMID 19840948]; RPL38 (BioGRID) [PMID 19840948]; RPL7A (BioGRID) [PMID 19840948]; RPN1 (BioGRID) [PMID 19840948]; RPS12 (BioGRID) [PMID 19840948]; RPS13 (BioGRID) [PMID 19840948]; RPS15 (BioGRID) [PMID 19840948]; RPS17A (BioGRID) [PMID 19840948]; RPS17B (BioGRID) [PMID 19840948]; RPS2 (BioGRID) [PMID 19840948]; RPS20 (BioGRID) [PMID 19840948]; RPS3 (BioGRID) [PMID 19840948]; RPS5 (BioGRID) [PMID 19840948]; RTN2 (BioGRID) [PMID 19840948]; RTP1 (BioGRID) [PMID 19840948]; SAE2 (BioGRID) [PMID 19840948]; SAP30 (BioGRID) [PMID 19840948]; SCO1 (BioGRID) [PMID 19840948]; SDH1 (BioGRID) [PMID 19840948]; SDH2 (BioGRID) [PMID 19840948]; SEC13 (BioGRID) [PMID 19840948]; SEC63 (BioGRID) [PMID 19840948]; SEM1 (BioGRID) [PMID 19840948]; SEN1 (BioGRID) [PMID 19840948]; SKP1 (BioGRID) [PMID 19840948].
NAB2 interacts with SLF1 (BioGRID) [PMID 19840948]; SMC2 (BioGRID) [PMID 19840948]; SMC3 (BioGRID) [PMID 19840948]; SMC4 (BioGRID) [PMID 19840948]; SNX4 (BioGRID) [PMID 19840948]; SOD1 (BioGRID) [PMID 19840948]; SOD2 (BioGRID) [PMID 19840948]; SPG1 (BioGRID) [PMID 19840948]; SPG4 (BioGRID) [PMID 19840948]; SPI1 (BioGRID) [PMID 19840948]; SPP2 (BioGRID) [PMID 19840948]; SRP14 (BioGRID) [PMID 19840948]; SRP68 (BioGRID) [PMID 19840948]; SRP72 (BioGRID) [PMID 19840948]; SSA1 (IntAct/BioGRID) [PMID 19536198, 19840948]; SSA2 (IntAct) [PMID 19536198]; SSH1 (BioGRID) [PMID 19840948]; STF1 (BioGRID) [PMID 19840948]; SUB1 (BioGRID) [PMID 19840948]; SWT1 (BioGRID) [PMID 19840948]; SYF2 (BioGRID) [PMID 19840948]; SYT1 (BioGRID) [PMID 19840948]; TAF1 (BioGRID) [PMID 19840948]; TAF10 (BioGRID) [PMID 19840948]; TAF12 (BioGRID) [PMID 19840948].
NAB2 interacts with TAF13 (BioGRID) [PMID 19840948]; TAF4 (BioGRID) [PMID 19840948]; TAF7 (BioGRID) [PMID 19840948]; TAF9 (BioGRID) [PMID 19840948]; TAL1 (BioGRID) [PMID 19840948]; TAN1 (BioGRID) [PMID 19840948]; TDP1 (BioGRID) [PMID 19840948]; TMA7 (BioGRID) [PMID 19840948]; TMC1 (BioGRID) [PMID 19840948]; TOM1 (BioGRID) [PMID 19840948]; TOP1 (BioGRID) [PMID 19840948]; TOP2 (BioGRID) [PMID 19840948]; TOP3 (BioGRID) [PMID 19840948]; TPI1 (BioGRID) [PMID 19840948]; TPK1 (BioGRID) [PMID 19840948]; TPM1 (BioGRID) [PMID 19840948]; TPM2 (BioGRID) [PMID 19840948]; TPS2 (BioGRID) [PMID 19840948]; TPT1 (BioGRID) [PMID 19840948]; TRM1 (BioGRID) [PMID 19840948]; TRP2 (BioGRID) [PMID 19840948]; TRR1 (BioGRID) [PMID 19840948]; TRR2 (BioGRID) [PMID 19840948]; TSR3 (BioGRID) [PMID 19840948]; TTI1 (BioGRID) [PMID 19840948].
NAB2 interacts with TWF1 (BioGRID) [PMID 19840948]; TYW3 (BioGRID) [PMID 19840948]; UBA1 (BioGRID) [PMID 19840948]; UBA3 (BioGRID) [PMID 19840948]; UBP1 (BioGRID) [PMID 19840948]; UBR1 (BioGRID) [PMID 19840948]; UGP1 (BioGRID) [PMID 19840948]; URM1 (BioGRID) [PMID 19840948]; USE1 (BioGRID) [PMID 19840948]; UTP20 (BioGRID) [PMID 19840948]; UTP23 (BioGRID) [PMID 19840948]; UTP4 (BioGRID) [PMID 19840948]; VMA21 (BioGRID) [PMID 19840948]; VPS25 (BioGRID) [PMID 19840948]; VPS28 (BioGRID) [PMID 19840948]; VPS29 (BioGRID) [PMID 19840948]; VPS35 (BioGRID) [PMID 19840948]; VPS45 (BioGRID) [PMID 19840948]; VPS51 (BioGRID) [PMID 19840948]; VPS52 (BioGRID) [PMID 19840948]; VPS53 (BioGRID) [PMID 19840948]; VTA1 (BioGRID) [PMID 19840948]; XBP1 (BioGRID) [PMID 19840948]; XRN1 (BioGRID) [PMID 19840948]; YAP1 (BioGRID) [PMID 19840948].
NAB2 interacts with YIF1 (BioGRID) [PMID 19840948]; YKT6 (BioGRID) [PMID 19840948].